Gene list: PPARG 20176806 ChIP-Seq 3T3-L1 Mouse
Species: Mus musculus
Database: Enrichr library ChEA 2022
Study: PMID:20176806
Set type: target genes near binding peaks of a transcription factor in ChIP experiments
Resource: https://maayanlab.cloud/chea3/

Genes (1369):
Cc2d1b, Atf2, Cbx4, Aebp2, Hap1, Pde6b, Zfat, Atp1a2, Nrip1, Rpe, Gnptab, Dhrs7b, Rasgef1b, Pds5b, Iqcb1, Smarcc2, Rorb, Ppargc1a, Dram1, Lrfn2, Mbd6, Gadd45g, Cog6, Rbms1, Eya2,
Eppk1, Ahcyl2, Ucn2, Akap12, Slc7a14, Tcea2, Fam107b, Cpeb3, Slc4a11, Arhgef16, Mfsd6, Cd93, Gpd1, Cited2, Rap2a, Npas2, Pus10, Lypd6b, Xrcc2, Esrp2, Raph1, Ncbp1, Rab11fip5, Cd9, Gclm,
Trps1, Abl2, Adamts7, Mlf2, Mxd1, Mff, A1bg, Reep5, Gfpt1, Has2, Kpna2, Pex5, Mbnl1, Ipo9, Sh3gl3, Pla2g4a, Twist2, Scgb1a1, Snai1, Gja1, Aatf, Ywhaz, Derl1, Treh, Pdzd2,
Cdc42ep1, Krt78, Paip2b, Eml6, Scn3b, Rtn4r, Itgb6, Kcnk1, Acrbp, Bcl2l11, Trappc10, Spon2, Timp2, Thoc3, Psmd7, Fam161b, Emg1, Taok2, Habp2, St7l, Atg16l1, Mical3, Ghr, Lhx3, Gypc,
Pcdhgc3, Sema6d, Pabpc1, Spry4, Pik3r1, Rnf13, Pglyrp4, Cav2, Sack1a, Kdm2b, Mapk14, Dok4, Gpam, Kcnk3, Iqsec1, Spesp1, Krt8, Atp2a2, Abcb11, Tnfaip8, Cnnm2, Trim24, Plch1, Fzd8, Map3k9,
Ano10, Col6a1, Ephb4, Spo11, Arl15, Irx5, Tax1bp1, Dlgap4, Frg1, Eya4, Abtb1, Col5a1, St3gal5, Gjb1, Tmeff2, Shq1, Dapk1, Btc, Mki67, Etfa, Foxr1, Pygb, Brd7, Cdc37, Lpin1,
Thap1, Rab33b, App, Nfib, Slc35b4, Ankrd50, Nudt3, Tspan9, Lipa, Terf2ip, Gpr12, Dlx2, Flywch2, Ahctf1, Chic2, Ptpn13, Exosc10, Utp6, Snrpa1, Skap2, Prickle1, Glo1, Slc39a13, Cdh3, Sesn3,
Tbx2, Rps27, Adamts16, Spatc1, Kif18a, Lars2, Gsdmc, Col6a2, Angpt1, Pank2, Hes1, Wnt2b, Lgr4, Coro6, Nfe2l3, S100a16, Lrrc25, Polg2, Pdia6, Fabp5, Slco2a1, Tex2, Mc2r, Rhbdf2, Slc25a25,
Pde1a, Crtap, Btbd3, Pex26, Oca2, Pbx1, Atxn7l1, Fancl, Dhx40, Wnt5a, Fam13a, Ssh1, Nrbf2, Ly6h, Rad9b, Tmem135, P2ry1, Fam151b, Atp6v0e2, Adrb1, Sec14l1, Mtch2, Mapk13, Ar, Ldlrad3,
Rcor1, Piwil1, Thumpd3, Rfx7, Arid5b, Axin1, Lhx8, Stox2, Tmem120a, Casd1, Csnk1g2, Kcng3, Rpusd4, Upk3b, Cog1, Eda, Foxd2, Tspo, Nav3, Pfkfb3, Mfng, Cct5, Adam23, Dkk4, Negr1,
Gorab, Nr1i2, Smad2, Pex14, Jagn1, Ube2v1, Plxna2, Gata6, Ugp2, Txlnb, Fzd5, Agbl5, Sgcd, Abcc2, Gpatch2, Myh10, Tnfaip3, Fth1, Rtn4rl1, Acvr2a, Krt79, Osbpl3, Lep, Ly6e, Lpxn,
Ednrb, Cpt1a, Nmnat2, Parp1, Hibadh, Eya3, Agbl2, Dpf3, Pde6g, Bcdin3d, Strn, Afap1, Acer3, Rnpep, Sema4g, Sorbs1, Med9, Ikzf3, Cfl2, Trpm2, Rmnd5a, Dtl, Galnt12, Impa2, Epc1,
Adipor2, Hipk2, Psat1, Kank1, Eif3j1, Cox8a, Cdh18, Tbata, Gabra3, Akr1d1, Zan, Srebf1, Lmo7, Mpp7, Sh3bp2, Wnt5b, Ica1, Tekt4, Kcnk15, Ppp2r1b, Gnb5, Tbc1d9, Nap1l5, Hsd17b2, Dhx15,
Tigd2, Dkk2, Kcnh8, Gfi1, Tpr, Trpv3, Ercc6, Hnrnpa3, Gpr21, Barx2, Cfap263, Ppp1r14d, Mmd, Slc38a2, Adamts9, Ccdc68, Lypd1, Homer3, Txnip, Podnl1, Ubr5, Gp5, Akirin2, Klf9, S100a14,
Ltc4s, Map6d1, Mpdz, Ralgapa2, Lpar3, Nenf, Gmcl1, Haao, Stat5b, Myl9, Tdp1, Pcdh19, Mat2a, Ap4s1, Gzma, Pxdn, Egln3, Thbs1, Tm2d1, A4galt, Lcorl, Myl10, Camk1d, Exoc2, Irs2,
Ncor2, Cmbl, Ankrd55, Cblb, Adar, Klhl7, Ntn1, Bcl6, Ccdc127, Itpk1, Parn, Kctd12, Dnajb7, Usp24, Rev1, Tns1, Mbnl3, Dmp1, Agpat4, Hsbp1, Kng1, Decr1, Xbp1, Gnat3, Foxp1,
Atp10a, B3galnt1, Tax1bp3, Tmx4, Dgat1, Mkks, Dnajb9, Srbd1, Lef1, Optn, Cpsf2, Igdcc3, Abcb10, Ptn, Gpcpd1, Adam19, Hoxa1, Fnbp1l, Slc9a7, Rbbp8, Prkag2, Cd274, Adra1d, Id4, Grk5,
Fgf10, Mrps28, Mgat5, Nek6, Pou2f3, Tmem177, Cdc5l, Cobll1, Prdm11, Vgll4, Chd2, Disc1, Atg7, Irf6, Hsd17b4, Rfx8, Gpr26, Mgst1, Flrt3, Slc12a8, Dennd3, Nfu1, Pkn1, Donson, Kcnc2,
Cnr1, Nr3c2, Lrig1, Ankrd33, Bms1, Dlg2, Hnrnpf, Snx10, Bcl2l13, Lmo4, Bmper, Polrmt, Setd5, Hhex, C2cd4a, Cav1, Zfyve28, Hmgn3, Aldh3b2, Rab38, Utrn, Slc24a3, Klb, Galntl5, Zmynd11,
Rasa2, Clec2d, Tmbim6, Klf10, Katnal1, Actr3, Tsen2, Trpv1, Wfikkn2, Batf3, Stim1, Eps8, Qrfpr, Zswim5, Arl4a, Bcat1, Prkd3, Nufip1, Fam50b, Gk2, Slc29a1, Crbn, Traf3ip3, Akap1, Dtnbp1,
Uchl5, Frmd4b, Zscan12, Dnajb12, Atp1b3, Armcx2, Marcks, Rsbn1l, Gna14, Rnf216, Klf15, Ubtf, P2rx5, Akap5, Pdlim3, Rfx4, Zer1, Jph2, Plb1, Asprv1, Kif5c, Fosl2, Mta3, Mtx2, Sp5,
Ncf1, Rspo2, Calb2, Rnf19a, Col12a1, Cables1, Cirbp, Sik3, Fbf1, Atl3, Tomm7, Stat3, Efemp1, Pdia2, Slc16a11, Zeb1, Pmp22, Tnfrsf11a, Hadhb, Cpb1, Prss27, Kpna6, Dcaf4, Ube2e2, Phf2,
Ubl3, Pick1, Mtf2, Wwp2, Prkar2b, Ndufb9, Aff3, Exoc4, Chd4, Ado, Golga1, Spic, Aplp2, Calcoco1, Arhgap18, Ms4a10, Dsn1, Prnd, Elf5, Anxa3, Mbnl2, Pde6h, Prkaa2, Ndufa5, Sspn,
Ripk2, Kif16b, Ednra, Sulf2, Tmx1, Tac4, Pcsk1, Gucy2f, Qtman, Rnf125, Afap1l2, Slc37a3, Ubap2, Greb1, Fam13c, Tuba1a, Mprip, Fkbp5, Smg6, Pim3, Nampt, Igfl3, Chgb, Rhob, Ciapin1,
Lgals1, Tomm20, Grm4, Fbxl14, Ptpn4, Pdgfa, Pld1, Enpp2, Tmem140, Tmem154, Ywhaq, Mylk4, Bid, E2f3, Podn, Fnip1, Hspa12a, Baiap2, Olfm2, Gpx6, Madd, Rps12, Gbp2, Optc, Mrpl16,
Baiap2l1, Atxn1, Rnf24, Rab3c, Rad50, Rgs2, Rab6b, Ppp4r2, Pkn2, Zbtb5, Gsn, Nfkbiz, Slit3, Zfand5, Slc7a1, Tank, Rapgef1, Ccdc91, Sntb1, Tcf20, Wdr4, Mkln1, Atp8b1, Fmnl2, Fbxo22,
Pik3ap1, Mansc1, Eno2, Sqstm1, Dguok, Tbc1d1, Ncoa7, Prrt3, Slc14a2, Lrrc58, Shroom3, Lhx4, Wdr5, Gpr25, Ctsh, Plcb4, Srrm3, Smpd3, Pja2, Emcn, Dennd2a, Cd36, Coil, FUT10, Crygb,
Snx29, Slc6a6, Rho, Kcmf1, Mdh1, Sh3tc2, Prr5, Fads3, Lcp1, Gfra2, Tst, Cd180, Oplah, Klf6, Smad6, Glis3, Capza2, Scrn1, Clip1, Irx2, Col15a1, Aven, Tcf7l2, Dst, Plekhg6,
Mmd2, Hnrnpk, Jag1, Fbxo11, Irx3, Cimap1c, Dctd, Ltbp3, Asns, Hormad1, Fam181b, Tmem65, Csf2rb, Ppargc1b, Guca2a, Fntb, Trim8, Lpcat3, Zbtb7c, Ccdc3, Rbbp6, Ypel5, Gli2, Gpd2, Npffr1,
Strap, Rpp40, Arg2, Gabarapl1, Smarca2, Mnd1, Rngtt, Slc39a5, Alg6, Kbtbd12, Smndc1, Lima1, Rpl5, Nnmt, Cap1, Dgki, Nrf1, Frrs1, Hs2st1, Rab24, Dag1, Fads1, Pdxk, Cops8, Mylip,
Hipk3, Gpr39, Kcnma1, Pigl, Cdh15, Cdk14, Fam151a, Cwc15, Sack1f, Inpp4b, Aip, Clec10a, Mrps6, Fam43a, Ptges2, Adam33, Slc9a1, Sgms1, Arhgap19, Bcl2, Npffr2, Mgll, Mpeg1, Pfn2, Lrig2, Tspyl4,
Itpr1, Kbtbd8, Gpt, Map2k5, Prdm1, Sumf1, Maml1, Itpr2, Hao1, Lmbr1, Trak1, Lsm3, Sfxn5, Aqp1, Pparg, Galnt2, Prom1, Dhrs3, Ninj2, Psap, Chrna7, Syf2, P2rx3, Lrrc8d, Agxt2,
Sp7, Bcl11b, Igf1, Fat1, Hadha, Ccnd2, Egln1, Cycs, Sec23a, Htra3, Stat2, Mlxip, Cd69, Pgap1, Cpa2, Hoxa2, Lhx5, Brd2, Arhgap25, Cdc42ep3, Rybp, Chrnb3, Dbh, Prr5l, Retn,
Cbx3, Fbxo4, Map3k12, Bbs10, Sir2l1, Znrf2, Nrp2, Ly86, Slc29a4, Pcdh1, Pdzk1, Met, Nfia, Fnta, Cbln1, Capg, Slc38a6, Ptbp2, Irf2, Bahcc1, Larp1, Sema3c, Sulf1, Tcf4, Slc6a7,
Pitrm1, Msra, Stmn1, Kctd5, Znrf1, Scara3, Fbxo32, Hfm1, Rgma, Slc25a26, Grb10, Hpgds, Lrrc61, Cdc42ep2, Galnt7, Actl7b, Gramd4, Krt18, Samd12, Plch2, Arhgap24, Mnat1, Nt5c2, Mlph, Pdzrn3,
Adamts20, Rnf170, Apc, Cnih3, Srpk1, Uso1, Cimip2b, Galr1, Dek, Aldh1l1, Lyrm2, Lrrc8c, Sik1, Scamp1, Azgp1, Ttc39a, Limch1, Naf1, Tesc, Sp9, Bag5, Cpa4, Trim56, Adrb3, Col4a1,
Got2, Fhdc1, Acox3, Cdca7, Malt1, Prkaa1, Lrtm1, Dad1, Arhgap20, Ror1, Ddhd1, Chst3, Kbtbd11, Insig1, Nup188, Pdk4, Adh4, Ndufs4, Lims1, Nedd4, Clstn3, Slc19a1, Rab3gap1, Rbm22, Col4a2,
Slc25a19, Irs4, Ccdc158, Cenpf, Lama4, Sh2d7, Angpt2, Ift122, Ebf1, Olig1, Xpo1, Snx9, Pisd, Pank3, Cog3, Echdc2, Ugt1a1, Runx2, Atad1, St3gal1, Cyp26b1, Nmt1, Ano6, Pex13, Smtnl1,
Ttk, Nck2, Gc, Myh9, Tmem134, Sorcs1, Slc38a4, Tatdn2, Ccdc93, Elavl1, Alk, Herc1, Wwox, Hlcs, Sp3, Chst1, Plcb1, Enox1, Ccdc90b, Capza1, Crebl2, Scoc, Khdrbs1, Creb5, Fam131c,
Taf1b, Papss1, Lpar5, Rtp2, Fzd1, Mid1ip1, Jazf1, Gpr150, Cpvl, Wdsub1, Erc1, Hnrnpa0, Etnk1, Rpgrip1l, Tnip1, Dpt, Cnksr3, Foxk1, Hoxc8, Tmem130, Atrn, Fmc1, Nr1d2, Pou4f1, Notch2,
Pkdcc, Atp6v1e1, Dock9, Ankrd26, Cox7a2l, Ino80, Smoc1, Tmem168, Plekhg2, Myom1, Rxfp2, Armc10, Rpl6, Grtp1, Ndrg1, Gapvd1, Tle3, Ash1l, Slc44a1, Baz2b, Itgb3bp, Casp8, Evx1, Lrrc8a, Usp46,
Zbtb20, Rtkn2, Slc1a3, Kdm6b, Rreb1, Ccl24, Rcor2, Dip2b, Olfml2a, Trim62, Slc22a4, Opa1, Rgl1, Pard3, Ifna6, Svil, Dact2, Sft2d3, Uhrf2, Hlx, Irf8, Smoc2, Fstl1, Sh3glb2, Pik3c2b,
Cntnap2, Amotl1, Manbal, Tmem215, B4galnt3, Tnpo3, Hoxd13, Aagab, Lrp8, Fbxo8, Cd68, Nucks1, Hip1, Sh2d4a, Sctr, Cat, Dtx2, Cdkl1, Zdhhc1, Lpp, Dynlrb1, Cd27, Rps6kc1, Gfra4, Ranbp6,
Cdk5rap2, Vcpip1, Zeb2, Nrg1, Nr3c1, Cpeb4, Lgals12, Mex3b, Ciita, Gtf2i, Cryab, Cd72, Irs1, Plau, Camk1g, Ttc28, Tle1, Oxr1, Anp32a, Ppcdc, Matn2, Vamp3, Ets1, Dcp2, Ccl8,
Aqp3, Cdh13, Kctd17, Egfl7, Qpct, S100a9, Bhlhe40, Nudt5, Adam28, Atoh8, Kl, Tppp, Atox1, Bcar3, Dlc1, Plcd3, Clasp2, Arid1b, Clec2l, Lgals2, Serinc5, Plxnd1, Coro1b, Mcph1, Adamts15,
Cep72, Mbp, Sh3bp4, Asah2, Nos1, Wdr19, Ptpro, Col25a1, Pomt1, Ablim1, Epgn, Tpra1, Ccnyl1, Gsg1, Epha7, Gadd45a, Cdh26, Rasa3, Kif27, Klf12, Tgfbr3, Sema4d, Fam110c, Slco3a1, Ankrd34c,
Spag9, Taf4b, Vldlr, Smurf2, Atxn7l3, Ncoa3, Mxi1, Pitpnb, Fgf7, Ttc29, Kif1b, Rab20, Ccdc69, Ccs, Lmln, Spef1, Mapkapk3, Bub3, Cimap1d, Tmcc3, Slc37a1, Nde1, Casz1, Tnks, Creld2,
Cdc7, Elp4, Syt13, Chchd6, Mkrn1, Amhr2, Prlr, Coq10b, Parm1, Chst11, Samsn1, St6galnac2, Dctn3, Slc8a1, Xpnpep1, Srpk2, Cdh5, Mga, Prkch, Hmga1, Dysf, Rnf11, Dab2ip, Adam12, Ldhal6b,
Btbd17, Daam1, Plekha8, Abhd5, Dock11, Magi1, Psmb4, Ppp1r3b, Bcl2l1, Dspp, Etv6, Atn1, Gabarapl2, Dlec1, Wasl, Myc, Gstt1, Psmg4, Acvr1c, Acvr1b, Arl10, Jarid2, Ext1, Dolpp1, Cib4,
Uggt2, Tfrc, Ntsr2, Gdf15, Dock1, Mtap, Sufu, Parva, Mctp2, Arid5a, Glg1, Arpc3, Hsf2bp, Sgce, Tshz3, Zxdc, Atp2b4, Fabp12, Sra1, Alg9, Dazap1, Atxn10, Pkd2l1, Arhgap6, Il17re,
Amotl2, Tmem216, Musk, Pappa, Ttll8, Sipa1l1, Abca1, Rhobtb1, Ifna5, Pemt, Tbc1d14, Ank3, Zmiz1, Adamts12, Lrrc4, Lin52, Siglec1, Pdlim1, Rheb, Ctcfl, Nipal4, Csrp1, Cbfa2t2, Btg1, Cib2,
Ankrd44, Calml3, Asph, Lcn2, Ybx2, Nudt1, Rnf34, Azin1, Fkbp6, Prok2, Crygd, Rrp1b, Tardbp, Plg, Ube3a, Smarcb1, Apol6, Cpa1, Nrg3, Lbx1, Sacs, Tgfbr2, Kcnk12, Smo, Smox, Fkbp15,
Gjd3, Cdkn1a, Slc22a12, Six2, Ptpn1, B3galt2, Rab17, Akap7, Ube2w, Aco2, Tet3, Adcy5, Hmcn1, Zfp3, Uaca, Hnrnpa2b1, Cacng3, Arhgap29, Far2, Mfn2, Nbl1, Pcbp1, Luzp1, Traf7, Kctd18,
Fabp9, Muc13, Gulp1, Maf, Abcd2, Ggnbp2, Zfr, Veph1, Auh, Ppa1, Slc48a1, Klf7, Gng3, Vps37b, Gp1bb, Coq2, N4bp1, Dus1l, Cd28, Tmx2, Ndfip1, Pdcd7, Ptx3, Ermp1, Enc1,
Uck2, Hsd17b13, Zbtb40, Crim1, Aplf, Timp4, Pard6b, Pten, Tex11, Reep3, Slc7a11, Sema4f, Pou5f1, Degs2, Eif3h, Trim34a, Oaz2
